autosomal recessive nonsyndromic deafness 49
Homo sapiens, Alliance of Genome Resources disease annotations

An autosomal recessive nonsyndromic deafness that is characterized by prelingual onset with moderate to profound, stable hearing loss and has material basis in mutation in the MARVELD2 gene on chromosome 5q13.

Identifier: DOID:0110506
Synonyms: autosomal recessive deafness 49; AUTOSOMAL RECESSIVE NONSYNDROMIC HEARING LOSS 49; DFNB49; MARVELD2-RELATED CONDITION; MARVELD2-RELATED DISORDERS; neurosensory deafness, autosomal recessive 49
Parent terms: is a autosomal recessive nonsyndromic deafness
Evidence codes: IAGP association of genotype and phenotype; IEA electronic annotation

Associated genes (1):
- MARVELD2 (MARVEL domain containing 2): implicated via orthology, IEA based on Marveld2 (Mmu) | implicated, IAGP
